Cancer Predisposition_Paediatric
Homo sapiens, PanelApp Australia gene panels (green: diagnostic grade; amber: borderline; red: low evidence)

This panel was developed and is maintained by VCGS.

Parent terms: is a Cancer

Genes on the panel (106):
- ALK (ALK receptor tyrosine kinase): green, (unknown)
- APC (APC regulator of Wnt signaling pathway): green, (unknown)
- ASXL1 (ASXL transcriptional regulator 1): green, (monoallelic; Bohring-Opitz syndrome , MIM#605039; Wilms tumour) PMID:29446906
- ATM (ATM serine/threonine kinase): green, (unknown)
- ATRX (ATRX chromatin remodeler): green, (x-linked; ATR-X-related syndrome MONDO:0016980; Osteosarcoma, mild to severe intellectual disability, facial, skeletal, urogenital, and hematopoietic anomalies.)
- BAP1 (BRCA1 associated deubiquitinase 1): red, (monoallelic; Tumor predisposition syndrome, MIM# 614327) PMID:21941004 PMID:23684012
- BLM (BLM RecQ like helicase): green, (biallelic; Bloom Syndrome MIM# 210900; Short stature, dysmorphic facies) PMID:17407155 PMID:9285778
- BMPR1A (bone morphogenetic protein receptor type 1A): green, (unknown)
- BRAF (B-Raf proto-oncogene, serine/threonine kinase): green, (unknown)
- BRCA1 (BRCA1 DNA repair associated): green, (unknown)
- BRCA2 (BRCA2 DNA repair associated): green, (unknown)
- BRIP1 (BRCA1 interacting DNA helicase 1): green, (unknown)
- BUB1B (BUB1 mitotic checkpoint serine/threonine kinase B): green, (biallelic; Mosaic variegated aneuploidy syndrome 1, MIM# 257300) PMID:31081598 PMID:31053147
- CBL (Cbl proto-oncogene): green, (monoallelic; Noonan syndrome-like disorder with or without juvenile myelomonocytic leukaemia, MIM# 613563) PMID:25358541 PMID:20619386
- CDC73 (cell division cycle 73): red, (monoallelic; Parathyroid carcinoma, MIM# 608266)
- CDH1 (cadherin 1): green, (monoallelic; Gastric cancer, hereditary diffuse, with or without cleft lip and/or palate, MIM# 137215)
- CDK4 (cyclin dependent kinase 4): red, (monoallelic; {Melanoma, cutaneous malignant, 3}, MIM# 609048)
- CDKN1C (cyclin dependent kinase inhibitor 1C): green, (unknown)
- CDKN2A (cyclin dependent kinase inhibitor 2A): red, (monoallelic; Familial Malignant Melanoma and Tumors of the Nervous system; Familial Uveal Melanoma)
- CEBPA (CCAAT enhancer binding protein alpha): green, (monoallelic; Leukemia, acute myeloid, MIM# 601626) PMID:15575056 PMID:32430494
- CHEK2 (checkpoint kinase 2): green, (monoallelic; Li-Fraumeni syndrome, MIM#609265) PMID:10617473
- CTR9 (CTR9 component of Paf1/RNA polymerase II complex): green, (monoallelic; Familial Wilms tumour, MONDO:0006058, CTR9-related) PMID:25099282 PMID:29292210
- DDB2 (damage specific DNA binding protein 2): green, (unknown)
- DICER1 (dicer 1, ribonuclease III): green, (unknown)
- DIS3L2 (DIS3 like 3'-5' exoribonuclease 2): green, (biallelic; Perlman syndrome, MIM#	267000)
- ELP1 (elongator acetyltransferase complex subunit 1): green, (monoallelic; Paediatric medulloblastoma sonic hedgehog subtype) PMID:32296180
- EPCAM (epithelial cell adhesion molecule): red, (monoallelic; Colorectal cancer, hereditary nonpolyposis, type 8, MIM# 613244)
- ERCC1 (ERCC excision repair 1, endonuclease non-catalytic subunit): green, (unknown)
- ERCC2 (ERCC excision repair 2, TFIIH core complex helicase subunit): green, (unknown)
- ERCC3 (ERCC excision repair 3, TFIIH core complex helicase subunit): green, (unknown)
- ERCC4 (ERCC excision repair 4, endonuclease catalytic subunit): green, (unknown)
- ERCC5 (ERCC excision repair 5, endonuclease): green, (unknown)
- FANCA (FA complementation group A): green, (biallelic; Fanconi anaemia, complementation group A, MIM# 227650; MONDO:0009215) PMID:10094191
- FANCC (FA complementation group C): green, (unknown)
- FANCD2 (FA complementation group D2): green, (unknown)
- FANCE (FA complementation group E): green, (unknown)
- FANCF (FA complementation group F): green, (unknown)
- FANCG (FA complementation group G): green, (unknown)
- FANCI (FA complementation group I): green, (unknown)
- FANCL (FA complementation group L): green, (unknown)
- FANCM (FA complementation group M): red, (biallelic; Fanconi anaemia) PMID:28837162
- FBXW7 (F-box and WD repeat domain containing 7): amber, (monoallelic; Wilms tumour, hereditary, MONDO:0003321, FBXW7-related)
- FH (fumarate hydratase): amber, (monoallelic; Leiomyomatosis and renal cell cancer, MIM# 150800)
- GATA2 (GATA binding protein 2): green, (monoallelic; {Leukemia, acute myeloid, susceptibility to}, MIM# 601626)
- GPC3 (glypican 3): green, (x-linked; Simpson-Golabi-Behmel syndrome, type 1, MIM# 312870)
- GPR161 (G protein-coupled receptor 161): green, (monoallelic; Predisposition to paediatric medulloblastoma) PMID:31609649
- HRAS (HRas proto-oncogene, GTPase): green, (monoallelic; Costello syndrome, MIM# 218040)
- KDM3B (lysine demethylase 3B): green, (monoallelic; Diets-Jongmans syndrome, MIM#	618846; Cancer predisposition) PMID:29351919
- KRAS (KRas proto-oncogene, GTPase): green, (unknown)
- MAP2K1 (mitogen-activated protein kinase kinase 1): green, (unknown)
- MAP2K2 (mitogen-activated protein kinase kinase 2): green, (unknown)
- MAX (MYC associated transcriptional regulator X): red, (monoallelic; Multiple endocrine neoplasia, type V, MIM# 621678) PMID:21685915
- MEN1 (menin 1): green, (unknown)
- MLH1 (mutL homolog 1): green, (unknown)
- MSH2 (mutS homolog 2): green, (unknown)
- MSH6 (mutS homolog 6): green, (unknown)
- MUTYH (mutY DNA glycosylase): red, (biallelic; Adenomas, multiple colorectal, MIM# 608456)
- NBN (nibrin): green, (biallelic; Nijmegen breakage syndrome, MIM# 251260; MONDO:0009623) PMID:33488600 PMID:33082212
- NF1 (neurofibromin 1): green, (unknown)
- NF2 (NF2, moesin-ezrin-radixin like (MERLIN) tumor suppressor): green, (unknown)
- NHP2 (NHP2 ribonucleoprotein): green, (biallelic; Dyskeratosis congenita, autosomal recessive 2, MIM# 613987) PMID:18523010 PMID:31985013
- NOP10 (NOP10 ribonucleoprotein): red, (biallelic; Dyskeratosis congenita, autosomal recessive 1, MIM#224230) PMID:17507419
- NRAS (NRAS proto-oncogene, GTPase): green, (unknown)
- NYNRIN (NYN domain and retroviral integrase containing): amber, (biallelic; Wilms tumour predisposition)
- PALB2 (partner and localizer of BRCA2): green, (unknown)
- PAX5 (paired box 5): green, (monoallelic; {Leukemia, acute lymphoblastic, susceptibility to, 3}, MIM# 615545) PMID:24013638 PMID:30643249
- PHOX2B (paired like homeobox 2B): green, (unknown)
- PIK3CA (phosphatidylinositol-4,5-bisphosphate 3-kinase catalytic subunit alpha): green, (monoallelic; Megalencephaly-capillary malformation-polymicrogyria syndrome, somatic, MIM# 602501)
- PMS2 (PMS1 homolog 2, mismatch repair system component): green, (unknown)
- PRKAR1A (protein kinase cAMP-dependent type I regulatory subunit alpha): green, (unknown)
- PTCH1 (patched 1): green, (unknown)
- PTEN (phosphatase and tensin homolog): green, (unknown)
- PTPN11 (protein tyrosine phosphatase non-receptor type 11): green, (unknown)
- RAD51C (RAD51 paralog C): red, (biallelic; Fanconi anemia, complementation group O, MIM# 613390) PMID:20400963 PMID:29278735
- RAF1 (Raf-1 proto-oncogene, serine/threonine kinase): green, (unknown)
- RB1 (RB transcriptional corepressor 1): green, (unknown)
- RECQL4 (RecQ like helicase 4): green, (unknown)
- REST (RE1 silencing transcription factor): green, (monoallelic; {Wilms tumor 6, susceptibility to}, MIM# 616806) PMID:26551668 PMID:34308104
- RET (ret proto-oncogene): green, (unknown)
- RUNX1 (RUNX family transcription factor 1): green, (monoallelic; Leukemia, acute myeloid, MIM# 601626)
- SDHA (succinate dehydrogenase complex flavoprotein subunit A): green, (monoallelic; Paragangliomas 5, MIM# 614165)
- SDHAF2 (succinate dehydrogenase complex assembly factor 2): green, (monoallelic; Paragangliomas 2, MIM# 601650)
- SDHB (succinate dehydrogenase complex iron sulfur subunit B): green, (monoallelic; Paragangliomas 4, MIM# 115310)
- SDHC (succinate dehydrogenase complex subunit C): green, (monoallelic; Paragangliomas 3, MIM# 605373)
- SDHD (succinate dehydrogenase complex subunit D): green, (monoallelic; Paragangliomas 1, with or without deafness, MIM# 168000; Pheochromocytoma, MIM# 171300)
- SH2B3 (SH2B adaptor protein 3): green, (monoallelic; Predisposition to haematological malignancies) PMID:26457647 PMID:23908464
- SHOC2 (SHOC2 leucine rich repeat scaffold protein): green, (unknown)
- SMAD4 (SMAD family member 4): green, (unknown)
- SMARCA4 (SWI/SNF related BAF chromatin remodeling complex subunit ATPase 4): green, (unknown)
- SMARCB1 (SWI/SNF related BAF chromatin remodeling complex subunit B1): green, (unknown)
- SOS1 (SOS Ras/Rac guanine nucleotide exchange factor 1): green, (unknown)
- STK11 (serine/threonine kinase 11): green, (unknown)
- SUFU (SUFU negative regulator of hedgehog signaling): green, (unknown)
- TERT (telomerase reverse transcriptase): green, (unknown)
- TMEM127 (transmembrane protein 127): red, (monoallelic; {Pheochromocytoma, susceptibility to}, MIM# 171300)
- TP53 (tumor protein p53): green, (unknown)
- TRIM28 (tripartite motif containing 28): green, (monoallelic; Wilms tumor 7, MIM# 621332) PMID:30694527
- TRIM37 (tripartite motif containing 37): green, (biallelic; Mulibrey nanism, MIM# 253250) PMID:34309235 PMID:19334051
- TRIP13 (thyroid hormone receptor interactor 13): green, (biallelic; Mosaic variegated aneuploidy syndrome 3, MIM# 617598) PMID:28553959
- TSC1 (TSC complex subunit 1): green, (unknown)
- TSC2 (TSC complex subunit 2): green, (unknown)
- VHL (von Hippel-Lindau tumor suppressor): green, (unknown)
- WRN (WRN RecQ like helicase): green, (biallelic; Werner syndrome, MIM# 277700; MONDO:0010196) PMID:28476236 PMID:8602509
- WT1 (WT1 transcription factor): green, (unknown)
- XPA (XPA, DNA damage recognition and repair factor): green, (unknown)
- XPC (XPC complex subunit, DNA damage recognition and repair factor): green, (unknown)
